Disease: Sleep Initiation and Maintenance Disorders
Species: Homo sapiens
Database: DisGeNET, curated associations
UMLS: C0021603
Class: Disease or Syndrome

Associated genes (4):
- MEIS1 (Meis homeobox 1): score 0.40; CTD; 1 papers
- ADORA2A (adenosine A2a receptor): score 0.30; CTD; 1 papers
- GABRB3 (gamma-aminobutyric acid type A receptor subunit beta3): score 0.30; CTD; 1 papers
- LMX1B (LIM homeobox transcription factor 1 beta): score 0.30; CTD; 1 papers
